Organism: Schizosaccharomyces pombe
Source: Gene Ontology annotations
Aspect: molecular function
Evidence codes: IBA biological aspect of ancestor; IEA electronic annotation; ISS sequence or structural similarity

Genes annotated directly (1):
- fmt1: enables, IEA; ISS; IBA

GO term: methionyl-tRNA formyltransferase activity
Catalysis of the reaction: 10-formyltetrahydrofolate + L-methionyl-tRNA + H2O = tetrahydrofolate + N-formylmethionyl-tRNA.
Identifier: GO:0004479
Parent terms: is a hydroxymethyl-, formyl- and related transferase activity; is a catalytic activity, acting on a tRNA
